Organism: Mus musculus
Source: miEAA, miRWalk GO mature

microRNAs (29):
- mmu-miR-216a-5p
- mmu-miR-324-3p
- mmu-miR-425-5p
- mmu-let-7b-5p
- mmu-miR-217-5p
- mmu-miR-21a-5p
- mmu-miR-31-5p
- mmu-miR-362-5p
- mmu-miR-486a-5p
- mmu-miR-24-3p
- mmu-miR-19b-3p
- mmu-miR-219a-5p
- mmu-miR-9-5p
- mmu-miR-30e-5p
- mmu-miR-297a-5p
- mmu-miR-124-3p
- mmu-miR-541-5p
- mmu-miR-20a-5p
- mmu-miR-140-5p
- mmu-miR-136-5p
- mmu-miR-301b-3p
- mmu-miR-451a
- mmu-miR-205-5p
- mmu-miR-340-5p
- mmu-miR-17-5p
- mmu-miR-7b-5p
- mmu-miR-181a-5p
- mmu-miR-18a-5p
- mmu-miR-214-3p

microRNA set: GO0004722 protein serine threonine phosphatase activity
